positive regulation of glucocorticoid receptor signaling pathway (GO:2000324)
Mus musculus, miEAA, GO Annotations indirect mature

microRNAs (31):
mmu-let-7d-5p, mmu-miR-149-5p, mmu-miR-204-5p, mmu-miR-1897-5p, mmu-miR-5101, mmu-miR-124-3p, mmu-miR-34b-5p, mmu-miR-129-5p, mmu-miR-362-5p, mmu-miR-7b-5p, mmu-miR-124-5p, mmu-miR-3057-5p, mmu-miR-30a-5p, mmu-miR-3473c, mmu-miR-343, mmu-miR-340-5p, mmu-miR-297a-5p, mmu-miR-495-3p, mmu-miR-206-3p, mmu-miR-5130, mmu-miR-28b, mmu-miR-30d-5p, mmu-miR-324-3p, mmu-miR-381-3p, mmu-miR-425-5p,
mmu-miR-30e-5p, mmu-miR-452-5p, mmu-miR-1a-3p, mmu-miR-223-3p, mmu-miR-181a-5p, mmu-miR-28c
